Facial Hypertrichosis
Homo sapiens, Harmonizome dataset DisGeNET Gene-Phenotype Associations

Link: https://www.disgenet.org/browser/0/1/0/C1851400
Set type: phenotype
Association: gene-phenotype associations curated from genetic association studies
Measurement: genetic association by data aggregation from genome-wide association and other genetic association studies

Genes (8):
- ARID1B (AT-rich interaction domain 1B)
- ATP6V1B2 (ATPase H+ transporting V1 subunit B2)
- B3GLCT (beta 3-glucosyltransferase)
- HFE (homeostatic iron regulator)
- KCNH1 (potassium voltage-gated channel subfamily H member 1)
- RAB3GAP1 (RAB3 GTPase activating protein catalytic subunit 1)
- TPP1 (tripeptidyl peptidase 1)
- UROD (uroporphyrinogen decarboxylase)
